Organism: Homo sapiens
Source: MSigDB 2026.2.Hs, GO biological process

Members (18):
ADAM10 DAG1 EPB41L3 GABARAP GHSR GPC4 GPC6 HRAS IQSEC2 MAP2K1 NETO1 NETO2 OGT OLFM1 RAP1A TMEM108 TRAF6 VPS26B

Gene list: GOBP_REGULATION_OF_NEUROTRANSMITTER_RECEPTOR_LOCALIZATION_TO_POSTSYNAPTIC_SPECIALIZATION_MEMBRANE
regulation of neurotransmitter receptor localization to postsynaptic specialization membrane
Exact source: GO:0098696
